Disease: Hyphema
Species: Rattus norvegicus
Database: Rat Genome Database disease ontology annotations
Description: Bleeding in the anterior chamber of the eye.
Identifier: DOID:9001756
Synonyms: Hyphemas
Parent terms: is a Eye Hemorrhage
Evidence codes: ISO sequence orthology

Genes annotated directly (1):
- Col2a1 (collagen type II alpha 1 chain): ISO from ClinVar PMID:25741868
